Hereditary sensory and autonomic neuropathy type 2
Homo sapiens, Enrichr library Rare Diseases GeneRIF ARCHS4 Predictions

Set type: genes associated with a disease
Resource: https://www.ncbi.nlm.nih.gov/gene/about-generif

Genes (200):
AARS1 ABL1 ACLY ACTN1 ACTN4 ADAM9 ADD1 AFAP1 AFF4 AHCTF1 AMOTL1 ANKRD52 ANLN AP2B1 AP2M1 AP3D1 APP ARCN1 ARHGAP11A ARHGAP21 ARHGAP35 ARHGEF12 ATP2A2 ATP2B4 BAG6
BAZ1B BLTP2 BPNT2 C6orf89 CALR CALU CAMSAP2 CANX CAPRIN1 CCAR2 CDC42BPB CEP170 CEP55 CHD4 CIT CKAP5 CLIC4 CLTC CNOT1 COPA COPG1 CTIF CTNNA1 DCTN1 DDB1
DDX42 DIP2B DYNC1H1 DYNC1LI2 EIF3B EIF4G1 EIF4G2 EPB41L2 EPRS1 ETF1 FAM168A FAM168B FRMD6 FUBP3 GALNT2 GANAB GBF1 GCN1 GEMIN5 GNB1 GNG12 GNL1 GPR107 GPR37 GTF3C1
HCFC1 HDLBP HEATR1 HECTD1 HIRA HK1 HMGXB3 HNRNPU HSPA9 HUWE1 ICE1 ICMT INCENP IPO7 IPO8 ITGB1 KDM1B KDM5C KHSRP KIF13A KIF1B KIF5B KIFC1 KPNB1 LAMC1
LARP1 LIMA1 LMNB2 LRPPRC LRRC59 MACF1 MAP4 MAP4K4 MAPK1 MAPKAP1 MARCHF4 MFN2 MICAL2 MKI67 MPRIP MTOR MYOF NACC2 NCAPG2 NCKAP1 NDST1 NFE2L1 NOMO1 NOP9 NSD2
NUP153 NUP205 NUP98 OPA1 OSBP PAFAH1B1 PANK3 PICALM PKM PKP4 POLR2A POM121 PPP3R1 PPP5C PRC1 PRKDC PRPF8 PRRC2A PRRC2B PSMD2 PTPN11 RACGAP1 RAD23B RANGAP1 RNF169
SACS SCRN1 SEC61A1 SLC39A7 SLC7A1 SLK SMG5 SORT1 SPTAN1 SPTBN1 SREBF2 SSRP1 STIP1 STRN SUPT6H TAOK2 TASOR2 TCF20 TEAD1 TENT4A TFDP1 TJP1 TLN1 TNPO1 TNPO2
TOPBP1 TPX2 TRAM2 TRIO TRIP12 TRRAP UBAP2L UBE3C UBQLN1 UBR4 UGGT1 UPF1 USP24 USP5 VCP WDFY3 XPO7 XPOT YBX1 YWHAG ZC3H7B ZDHHC5 ZFP91 ZFYVE9 ZHX3
